cellular protein complex localization
Homo sapiens, Harmonizome dataset GO Biological Process Annotations

A protein complex localization process that takes place at the cellular level; as a result, a protein complex is transported to, or maintained in, a specific location within a cell. (Gene Ontology, GO_0034629)

Link: http://amigo.geneontology.org/amigo/term/GO:0034629
Set type: biological process
Association: gene-biological process associations from curated gene annotations
Measurement: association by literature curation

Genes (15):
- CEP72 (centrosomal protein 72)
- EXOC3 (exocyst complex component 3)
- EXOC3L1 (exocyst complex component 3 like 1)
- EXOC3L2 (exocyst complex component 3 like 2)
- EXOC3L4 (exocyst complex component 3 like 4)
- EXOC8 (exocyst complex component 8)
- KLHL21 (kelch like family member 21)
- MZT1 (mitotic spindle organizing protein 1)
- NACC2 (NACC family member 2)
- NDC1 (NDC1 transmembrane nucleoporin)
- RAN (RAN, member RAS oncogene family)
- RCC2 (regulator of chromosome condensation 2)
- SMAD7 (SMAD family member 7)
- TNFAIP2 (TNF alpha induced protein 2)
- WASL (WASP like actin nucleation promoting factor)
